Organism: Homo sapiens
Source: Harmonizome dataset DisGeNET Gene-Disease Associations
Set type: disease
Association: gene-disease associations curated from genetic association studies
Measurement: genetic association by data aggregation from genome-wide association and other genetic association studies

Genes (1097):
TRPV1, KITLG, ENO1, CERS3, TNF, FAS, SELE, ICAM1, TNFAIP3, DOCK8, IL12A, CTSL, HLA-C, COX8A, TLR5, GJA1, HCAR2, TNFSF12, CRNN, DLX3, CXCR2, TRPA1, TLR3, DCD, TRPM8,
PLAT, CRABP2, RIPK1, CHST8, IL17C, IL31, IL36G, VDR, CD59, CYSLTR1, CYP27B1, PLAAT4, MRGPRF, ESR1, HPR, TNFRSF14, CXCR4, DEFB103A, ACKR1, ABCB1, RBP2, CTSH, ALDH1A1, ANXA6, CASP8,
FGF7, FGF2, CDK5R1, PIK3R1, ORAI1, PDCD1, PPARA, IFNA13, PDLIM7, HSPA4, CCL17, SLC27A4, RABGEF1, KLK8, ITGAE, DESI1, MALT1, ACTL9, FUT7, MUC1, MBTPS1, NOTCH1, IFNG, INPP5K, EGFR,
KYNU, CALCR, NAMPT, CD40, PTGDS, RNASE3, SLC30A4, GEM, TRPV3, RIGI, IL10, IGSF6, PAEP, DEFB4B, PTPRD, AGXT, ST6GAL1, TBC1D9, XPA, ACKR3, TNC, GORASP1, NFE2L2, RHCE, COL9A1,
OPN5, SGSM3, ALCAM, AMELX, IKBKB, CREM, NR4A1, CYP24A1, TNFRSF4, IFNL3, S100A14, CNTN3, CD207, THBS1, IL9R, RNF31, CASP3, PLAU, MME, GPR15, TIMP1, TP63, ALOX15, SOCS1, PHGDH,
COL6A6, NR1I2, ETS1, KRT1, FAR2, HTR1A, ITGAM, TACR1, HLA-DQA1, CCL7, KLK11, C5, STAT5B, CD109, HRH4, TUBB4B, PLD3, CABIN1, CD160, PLA2G1B, PARP14, KLK7, MAP3K5, ABCG2, MARCO,
JUN, NRP1, ARTN, PPBP, CRISPLD2, IL2RA, IL17A, ZNF652, S100A7A, ELOVL1, SHARPIN, TPPP, ADA, CLEC4C, IL38, CCR4, ASRGL1, ADIPOQ, HMGB1, RTTN, TNFSF8, PLCG1, FYB1, ATM, ADRA2B,
TOX, NEK9, CCR3, FECH, TRIM40, C1QL1, ORM1, PTGDR2, UGT1A9, TNS3, JAK2, IL12RB2, PLG, LXN, TSC22D3, PF4, BRS3, IFNB1, MAPK8, CSDE1, TRAP, CCL18, UBASH3B, XBP1, CNGB1,
LPAR2, BEST1, HLA-DPB1, ESR2, IL1RN, RBFOX2, IL17F, ADM2, TBPL1, PIEZO2, GRB2, CXCL11, CHST3, PSIP1, RNASE2, PDE4A, ACHE, IL1R1, CD55, TSPAN33, CHRNA4, MT-CO1, CXCL12, VEGFA, BCL2A1,
ASGR1, TNFRSF8, VIPR2, NFKBIA, GSK3B, TNFSF18, MAPK14, GSTT1, SARDH, BRAF, FLNA, TNFSF14, IFITM2, SELP, NOC2L, TNFSF10, IL18, IL1A, CDKN1A, XPR1, C3, ZAP70, NR0B2, CRH, MPZL3,
EGF, ABCA1, ITGB2, LINC02210-CRHR1, DPP4, TNFRSF6B, IL24, NLN, USO1, PGM3, ARID3B, KRT10, RBM45, NGFR, IL5, ELANE, ATP2C1, TLR1, SYK, MGLL, MUSK, EIF2B5, EDNRA, ARG1, SPRR1A,
COL9A3, SLC25A37, AKR1C3, LTB, FCGR3B, TMSB10, ZC3H12D, SLC2A1, CPOX, H2AX, IL2RB, ESRRB, FCER2, SLC5A2, PACC1, THBD, SESTD1, MXD1, BCL2, PPARG, SELENOS, CTSV, SUCNR1, NRIP1, HSPA9,
KDR, IL22, RAD50, EFHC1, MIA, CD74, KPRP, SIGLEC7, MPO, CFP, TMEM232, MC5R, CBS, GLI3, SAA2, TRPV2, ALOX12B, IL36RN, FASLG, BDKRB2, CCL19, SBSN, COL9A2, UVRAG, IL7R,
C4A, FOXQ1, ADAMDEC1, CALCRL, MAP3K11, CALCA, SLC6A4, HRNR, MAS1, IFNA2, FLAD1, IL2, ITGB1, AGA, ADM, NLRC4, ANKRD11, OGA, TREM1, IL9, TLR9, FOLR1, CCL24, DEFB1, CD40LG,
SSTR4, BLMH, JUND, CKAP4, NPSR1, SEMA4A, ITCH, IL17RE, FAR1, CD1B, NAT1, CLMP, MGMT, IL15, IL6R, TLR2, MYT1L, RASA1, CCR2, AIMP2, CD1C, FLNB, PFDN4, SLC7A5, MYDGF,
JUNB, SERPINA1, SMAD3, PIAS1, IKZF1, LBR, CD163, MDM2, TCF3, CLDN1, CFLAR, SMPD2, NOS2, SUGCT, UBD, SCN8A, CLDN7, CD1D, COL11A2, NOD1, DDX39B, TAC1, SOD3, C5AR2, FA2H,
NR3C2, PLAUR, MSC, DCDC2, NOTCH2, IQGAP1, PDC, BLTP1, TLR7, KMO, FCAR, TAP1, IL12B, RGS1, DUOX2, PLA2G4A, TMEM79, CD80, ROS1, CRIPTO3, IL17RD, TYRP1, OAS2, DSC1, PKD2L1,
CCN2, STIM2, CCL5, TNFSF12-TNFSF13, IPCEF1, HIF1A, GLB1, MT-CO2, IFI30, AGPS, PIK3CG, PMS1, CX3CL1, GATA3, CRTAC1, SMAD7, ERBB2, IL19, MYO9B, LANCL1, CD86, PLA2G2E, EBNA1BP2, CHI3L1, FN1,
KIR2DS1, CA2, ZDHHC13, CCR8, LGALS1, MAPK3, IL13RA1, BCL11B, NTS, NTSR1, IL25, YWHAZ, HPGDS, PSMD7, ADRA1A, CNR2, SMUG1, KLK1, AP2A1, FCER1A, DECR1, SOAT1, CTRL, CKLF, TRAT1,
CARMIL2, CHRM3, CXCL1, FGL2, ARSH, TCHH, RNF111, VSTM1, EPHB2, CCDC80, CYP1A1, CCL27, SPINK5, CHGA, RNF19A, SLC6A8, IL12RB1, CAT, ARHGEF40, CCL26, MCC, VAMP3, RHO, PLEC, PDE7A,
PLCD1, NXF1, RAC2, RAPSN, C4B, F13A1, HDAC3, PI3, TBC1D4, BACH1, NAT9, LOC102723971, MCIDAS, ADSS2, TNFSF13, CTLA4, GPR15LG, ABCA6, NRAS, TRAF5, RPSA, CRLF2, CSF2, JAK3, CLDN8,
PHLDA1, PAPPA, SLC39A4, TGM3, POSTN, PECAM1, IL20, STAT4, CLEC10A, SOCS3, NTF4, ISG20, RNASE7, NPY, P2RY4, HOXD13, S100B, SOCS5, CDKAL1, CCR5, NINJ1, MMP12, ANOS1, SATB1, SAA1,
ZNF746, MMP9, TSBP1, TLCD3B, IRF6, LRRC32, GSTP1, CCK, CCL13, BIRC2, LCE3C, CCL3, MIF, HAVCR1, NELL2, LILRA6, EBI3, CTSE, F2RL1, IL13RA2, CD19, OVOL1, GH1, CTSB, DNM1L,
CD28, CDK13, HLA-B, SLC2A3, NLRP10, PTPN22, RAB31, LTF, S100A11, TSLP, FAP, GABPA, NPNT, TGM1, TAP2, PRSS3, KLK5, MAVS, TYR, CX3CR1, C2, FCGRT, ZFP36, FFAR2, CLEC16A,
TNFRSF18, ANXA5, PPP2R3C, COL6A5, SLURP1, SEA, GPT, CRK, PIK3CD, TFAP2A, RGCC, GRP, FEV, HSPA1B, CSF1, CD70, IL18R1, SERPINB4, TYK2, S100A9, IRAK3, HAVCR2, IL17RA, CD44, SERPINB3,
YBX1, S1PR2, FIP1L1, SOD2, SPP1, PLXNB2, APOE, STIM1, MFAP1, CTNND1, NGF, CAMP, SP1, DYNLRB1, EMCN, PREP, CD3D, CSTA, IL10RA, RELA, IKBKG, IL13, NLRP3, BSG, STAT5A,
HLA-DMA, MAP2K7, SLC2A2, KRT16, TPT1, EMSY, DSG3, SCART1, IL37, VNN1, DMKN, IL15RA, NAAA, PHF11, MC1R, NFKBIZ, PCSK2, IVL, TMED9, XPC, LAMA3, NFKB1, IL4R, BMP6, HPS5,
PIM1, AHR, CSHL1, GSTM1, BBS2, WNK1, IL36R, BTLA, PLA2G4D, ANGPT2, AQP3, ALDH7A1, KIR3DL1, COL6A3, CCL1, LOC102724971, CD36, STAT1, FADS2, LAT, IL32, ADRB2, HMOX1, PCNT, LEP,
TNIP1, RPE65, PRR5L, PTPRN2, GLI2, TNFSF15, TP53, RBPJ, IL31RA, GRK2, EDN1, FAM177A1, LELP1, GRAP2, RELB, HLA-DQB1, ABO, MMP2, CARD11, GALR2, GRN, NOD2, FOS, KNG1, CCR6,
LTB4R, SETBP1, COL6A2, CXCL10, GPR42, S100A7, VEGFC, REL, SOCS2, NOS1, XRCC1, FOSB, HNMT, CXCL17, TBXA2R, ERAP1, TRAF2, ANXA1, ALB, COMP, QPCT, SLC11A1, NLRP1, BCL3, IER3,
CXCL9, CALR, MFN2, ITLN1, EPAS1, GLS, ALDH2, MCUB, GNRH1, CCL23, TBCA, PSEN2, BLNK, S1PR1, ALOX5, NPTN, TGM2, SMIM10L2A, KRT20, TNFRSF12A, CMA1, LTA, TIMD4, NQO1, RETN,
PSTPIP1, LORICRIN, HLA-DOA, ACE, PRKRA, PDYN, SLCO6A1, GCH1, ITK, GDF11, CASP14, CCL20, DEFB4A, PBK, VNN2, TSLIG2, ADAM17, TLR4, DGAT1, SAT1, PRDX4, RASIP1, NTRK1, TNFRSF1A, IKZF3,
PPIA, PCLAF, KRT17, MAOB, GPER1, HPSE, PDE4B, TRPM2, NPM1, DSP, GPBAR1, DNMT1, ZNF341, RPTN, RTRAF, CERS4, POMC, AP1S3, SYT1, TGM5, UPP1, ITGAX, OPN4, AKT1, WASL,
TFRC, RBCK1, JAK1, TRAF6, PTH, MTOR, MBL2, MS4A2, MRC1, TLR6, CD200, CD274, TEK, PKP2, COLQ, CRP, ADAM33, PTPN2, CXCL13, POLDIP2, IL23R, MRGPRX2, PTPN6, CST6, CYP27A1,
SMPD1, MTHFR, CCL11, MYD88, IL33R, RTEL1, SDC1, ICOS, IL22RA2, CXCL8, TWIST1, CD300LF, PTGS2, NPL, NAP1L2, HCLS1, PPM1K, RPE, IFIH1, REG3A, STK10, HMBS, LGALS3, IFNA1, GJB2,
FLT3, XIRP2, TFIP11, HAS3, LCN2, ZC3H12A, PIK3CA, KIF3A, ICOSLG, CXCR3, IL17B, SMAD2, TLE1, CETN1, YWHAE, WDR26, KLK6, NHERF1, CCR10, CYP2D6, PDE4D, VIP, LRPPRC, TIMP2, TGFB1,
CCL8, CXCR6, JCHAIN, TNFAIP6, VTN, HSPA1A, EMB, S100A8, NEUROD1, TRPV4, TRIM10, GADD45G, CUX1, MMP1, REN, TNXB, IL23A, IL16, RPS20, FLG2, IL17D, PCSK7, SLC17A5, PLB1, FOXP3,
PSENEN, PUS10, APOC1, ELOVL6, NUMA1, NAT2, FLVCR1, ASTN1, TRIM32, ROBO3, ZNF365, IDO1, KCNJ11, LDLR, ACKR2, CCL4, CD48, AZGP1, AHSA1, MT-CYB, ARMH1, SRL, IL21, STAC, GZMB,
FLT4, TIMELESS, ARHGEF2, ATN1, SEC14L2, BMX, SETD2, HTR2A, MS4A1, EGR2, HSD11B1, RORA, IAPP, LGALS9, IFNGR1, ANP32B, STAT3, ETS2, COL17A1, PRKAG2, IL27, SMPX, RABEPK, CTNNB1, SDF4,
EREG, IL6, PDZK1, CD68, FCER1G, MBP, CD27, MEOX1, CD14, SLC52A1, OPRM1, CIDEC, IL26, CARD14, DUSP1, MMP3, SPINK6, SLC35G1, COX5A, CBR1, FAT1, ETFA, CLDN4, RAB32, PDZK1IP1,
CLDN23, NR3C1, TXN, HLA-DMB, EFHD2, IL6ST, FDFT1, ADAM11, TRIM31, DMD, TRAF3IP2, SNAP25, ELOVL3, POFUT1, CTSC, VCAM1, IRF2, SH2B1, CASP1, TBX21, VAMP8, SRR, CCL22, KIDINS220, SOX9,
HEPH, OR2B3, TNFRSF1B, ZGLP1, PTGDR, IL7, CDK9, PCDH1, CLEC7A, IL4, IL1B, APRT, IL21R, TRIM21, SIRT1, CRHR1, TGFA, OSM, CLOCK, SCGB1A1, PLCB3, IFNAR2, TCN1, LOC102723407, CCN1,
S100A1, IRAK1, CISH, AGER, TSPO, ABCB6, IL10RB, FAF2, PGD, CSF3, VAC14, BDNF, PRPF40A, SOSTDC1, ERAP2, KHSRP, PARP1, LOXL2, HLA-DPA1, ALDH3A2, GSTK1, MAPK1, IL33, HCN2, CD1A,
LCE3B, CXCL2, CCL2, PIK3CB, CFD, SPRR3, GJA5, SMIM10L2B, ARHGEF5, KRT14, DSG1, ADAMTS2, HLA-DRB1, BIRC3, DEFB103B, CLDN3, ARMC9, UBASH3A, STAT6, TPI1, FLG, CD79A

Gene set: Dermatitis
A skin disease characterized by itchy, erythematous, vesicular, weeping and crusting patches of skin. (Human Disease Ontology, DOID_2723)
Link: https://www.disgenet.org/browser/0/1/0/C0477474
